# MSH5

Organism: Homo sapiens
Source: Harmonizome dataset Pathway Commons Protein-Protein Interactions
Set type: interacting protein
Association: protein-protein associations from low-throughput or high-throughput protein-protein interaction data
Measurement: association by data aggregation

mutS homolog 5. This gene encodes a member of the mutS family of proteins that are involved in DNA mismatch repair and meiotic recombination. This protein is similar to a Saccharomyces cerevisiae protein that participates in segregation fidelity and crossing-over events during meiosis. This protein plays a role in promoting ionizing radiation-induced apoptosis. This protein forms hetero-oligomers with another member of this family, mutS homolog 4. Polymorphisms in this gene have been linked to various human diseases, including IgA deficiency, common variable immunodeficiency, and premature ovarian failure. Alternative splicing results multiple transcript variants. Read-through transcription also exists between this gene and the downstream chromosome 6 open reading frame 26 (C6orf26) gene. [provided by RefSeq, Feb 2011] (NCBI Entrez Gene Database, 4439)

Genes (162):
MYO1C, PSMD6, MAGED2, NUCLEOLIN, MYO1B, SLC25A4, PSMD5, SPTLC1, SENP3, EIF3L, RPLP0, ABL1, ACSL5, COQ8A, RPL24, VPS4A, NUP107, TUBG1, ALDH8A1, ACTA1, DDX3X, CALML5, FARSA, RPS2, SLC25A5,
ACTG1, HACD3, RPS4Y1, NRF1, THOC1, KIF2A, DDX5, RPL3, RPS7, LDHB, NTPCR, NOMO2, KPNB1, SMAP1, YWHAE, RPL10A, PTGS2, RACK1, CCT3, PRPF6, DIAPH1, RPL14, PYCR1, HELLS, PHB1,
MMS19, CYFIP1, NCLN, RPS23, H2AC19, MYL1, PKM, DDB1, GPS2, DIS3, EEF2, POLD1, MSH4, SFXN1, ATP2A2, PTCD3, YME1L1, RPS3, AIFM1, PGM3, LDHA, LRRC47, LRRK2, NUP133, RPS16,
SLC25A22, TUBA1A, RBM39, HK1, TUFM, RPL23, RPS11, AFG3L2, CYFIP2, DHX16, RPL23A, EEF1G, H2BC3, MYL6, SLC25A11, NDUFB4, DPM3, EFTUD2, TP53, IQGAP3, WDR5, CKAP5, IPO5, PFKP, PCNA,
RPS20, SSR4, RPS19, CCT5, SAMHD1, RPS3A, COX6C, ATP5F1A, WASF1, AP2M1, COPE, TOR1AIP1, LBR, WASF2, NAT1, KHSRP, IGHA1, RPS27, ACTR1B, PSMD2, DNAJA1, SLFN5, UBE3C, CNP, CAMK2G,
GTF2I, ACLY, HSPB1, HNRNPR, CDK2, ABCE1, RPL12, PYGB, RPS15A, SF3B2, SF3B3, AP3B1, RPL11, RO60, IGKC, MSH2, UBC, MOGS, RPS5, TRAP1, RPL13, AP1G2, RPS8, PSMC6, LDHAL6A,
NUP160, MYO1D, COPG2, RPL19, MTHFD2, HNRNPH3, MCM3, LAS1L, RPS14, SLC25A6, SLC25A1, ATP5PO

Link: http://www.ncbi.nlm.nih.gov/gene/4439
